Gene list: trpv1
Organism: Homo sapiens
Source: Harmonizome dataset GeneRIF Biological Term Annotations
Set type: biological term
Association: gene-biological term associations from literature-supported statements describing functions of genes
Measurement: association by literature curation
transient receptor potential cation channel, subfamily V, member 1. Capsaicin, the main pungent ingredient in hot chili peppers, elicits a sensation of burning pain by selectively activating sensory neurons that convey information about noxious stimuli to the central nervous system. The protein encoded by this gene is a receptor for capsaicin and is a non-selective cation channel that is structurally related to members of the TRP family of ion channels. This receptor is also activated by increases in temperature in the noxious range, suggesting that it functions as a transducer of painful thermal stimuli in vivo. Four transcript variants encoding the same protein, but with different 5' UTR sequence, have been described for this gene. [provided by RefSeq, Jul 2008] (NCBI Entrez Gene Database, 7442)

Genes (43):
- ABCB1 (ATP binding cassette subfamily B member 1)
- AKAP5 (A-kinase anchoring protein 5)
- BDKRB1 (bradykinin receptor B1)
- CALM1 (calmodulin 1)
- CHGA (chromogranin A)
- CLDN3 (claudin 3)
- CLDN4 (claudin 4)
- CNR1 (cannabinoid receptor 1)
- CNR2 (cannabinoid receptor 2)
- CXCL8 (C-X-C motif chemokine ligand 8)
- IGF1 (insulin like growth factor 1)
- IL6 (interleukin 6)
- MAPK8 (mitogen-activated protein kinase 8)
- MIR325 (microRNA 325)
- MMP1 (matrix metallopeptidase 1)
- MRGPRX1 (MAS related GPR family member X1)
- MUC5B (mucin 5B, oligomeric mucus/gel-forming)
- NFKB1 (nuclear factor kappa B subunit 1)
- NGF (nerve growth factor)
- NOS3 (nitric oxide synthase 3)
- OPRM1 (opioid receptor mu 1)
- OXTR (oxytocin receptor)
- P2RX3 (purinergic receptor P2X 3)
- PRKACA (protein kinase cAMP-activated catalytic subunit alpha)
- PRKCA (protein kinase C alpha)
- PRKCE (protein kinase C epsilon)
- PVALB (parvalbumin)
- SCN10A (sodium voltage-gated channel alpha subunit 10)
- SLC12A2 (solute carrier family 12 member 2)
- SLC17A6 (solute carrier family 17 member 6)
- SMAD2 (SMAD family member 2)
- TGFB1 (transforming growth factor beta 1)
- TRPA1 (transient receptor potential cation channel subfamily A member 1)
- TRPC3 (transient receptor potential cation channel subfamily C member 3)
- TRPC6 (transient receptor potential cation channel subfamily C member 6)
- TRPM2 (transient receptor potential cation channel subfamily M member 2)
- TRPM7 (transient receptor potential cation channel subfamily M member 7)
- TRPM8 (transient receptor potential cation channel subfamily M member 8)
- TRPV1 (transient receptor potential cation channel subfamily V member 1)
- TRPV2 (transient receptor potential cation channel subfamily V member 2)
- TRPV3 (transient receptor potential cation channel subfamily V member 3)
- TRPV4 (transient receptor potential cation channel subfamily V member 4)
- TSLP (thymic stromal lymphopoietin)
